Set: WOLFF-PARKINSON-WHITE PATTERN
Species: Homo sapiens
Database: Enrichr library ClinVar 2025
Set type: genes associated with a disease
Resource: https://www.ncbi.nlm.nih.gov/clinvar/

Genes (22):
AKAP9 ANK2 CASQ2 FLNC GPD1L JUP KCNH2 KCNQ1 LMNA MYBPC3 MYH7 PRDM16 PRKAG2 RYR2 SCN5A SLC26A4 TBX5 TCAP TNNT2 TRPM4 TTR VCL
